TG(24:1(15Z)/20:1(11Z)/20:4(5Z,8Z,11Z,14Z))
Homo sapiens, Harmonizome dataset HMDB Metabolites of Enzymes

Link: http://www.hmdb.ca/metabolites/HMDB52098
Set type: metabolite
Association: protein-metabolite associations by manual literature curation
Measurement: association by literature curation

Genes (34):
DGAT1, LPL, DGAT2, CETP, APOE, MOGAT3, MTTP, CES1, APOA4, CD36, LIPG, CEL, MOGAT2, SLC27A1, LIPC, CPT2, MGLL, PNPLA3, APOC3, PNPLA4, PNLIPRP2, PNLIP, P4HB, PLB1, LIPA,
CPT1A, LIPE, APOB, PNLIPRP1, LIPF, CPT1B, APOA5, MOGAT1, APOA1
